Organism: Homo sapiens
Source: Enrichr library BioPlex 2017
Set type: proteins that physically interact with the named protein or belong to its complex
Resource: http://bioplex.hms.harvard.edu/

Genes (10):
- CCDC107 (coiled-coil domain containing 107)
- ENTREP3 (endosomal transmembrane epsin interactor 3)
- EVA1C (eva-1 homolog C)
- HLA-DRB1 (major histocompatibility complex, class II, DR beta 1)
- OLFM2 (olfactomedin 2)
- PDGFRB (platelet derived growth factor receptor beta)
- PLXDC2 (plexin domain containing 2)
- SLC17A2 (solute carrier family 17 member 2)
- SRPRB (SRP receptor subunit beta)
- TLR5 (toll like receptor 5)

Gene list: CTDNEP1
